PGR (progesterone receptor)
Homo sapiens, ChEA3 tissue library, hematopoietic

Content: genes co-expressed with the factor in samples of this tissue

Co-expressed genes (300):
SOD2P1 RP11-359P14.3 IGHVIII-5-2 OR52E3P RP11-468N14.12 SNRPGP6 KRTAP10-5 RP11-882I15.1 SNRPCP1 H2AC3P RP11-140C18.2 NUP210P1 VN1R9P OR6C74 AC018634.9 RP11-296I10.5 H2AB2 MTCO1P21 RP11-175M2.1 MTCO1P45 NOS2P1 CDY22P AADAC RP4-799G3.2 RP11-56P9.6
BTG3P1 CYP8B1 IFNA1 JCHAINP1 CYCSP4 RP11-56P9.5 KRT223P PSMA2P1 RP11-366M4.8 ME2P1 RP11-31K23.1 USH1G CBY2 DDX43P2 NUTF2P2 ECM1P1 RIT2 NTAN1P3 CH17-248H7.2 RP5-1121H13.1 RP11-453N3.1 GXYLT1P4 RP11-679I18.4 KRT18P18 CCER1
SLC2A2 OR4A2P MTCO2P7 KB-1247B1.1 RP11-153M7.3 AC104057.1 CARD14 COX6CP15 PNLIPRP2 NCMAP C10orf53 SGO1P1 RP11-129H15.1 RPL7P45 RP3-454G6.2 PROS2P RAD51AP2 CST9L HCG22 RP11-613E4.5 SVEP1 TEX26 OR11I1P C8A ATP1B1P1
RP11-754I20.3 AC007618.3 TCP1P1 LIMD1 ARPC3P2 THOC1 RP11-288G3.4 AKAIN1 TTC39A DRD1 RP11-262H14.5 RP11-24C14.1 ANAPC5 NF1P1 RP11-436M15.1 SHROOM2 TTC36 QNG1 TRIM51JP RP11-529A4.4 ATP6V1B1 AC006335.11 LYARP1 OR8U3 VDAC3P1
RGS7BP BEST3 RP11-744H18.1 TMEM260 ELOBP2 TUBBP9 GPR33 RP11-109L13.1 LPAL2 SLFN12 SOX5 RP11-56P9.10 ANKRD36C TMEM128 SLC25A3P2 IFNA13 SF3A3P1 TMEM169 ZNHIT3 SPACA9 AC007279.2 STARD10 GK5 FGB ZNF705G
SPACA6 MLANA ABCC12 PLCZ1 ZP3 RP11-342F17.1 TMEM145 LHX9 CGNL1 SLC25A5P2 GALNTL5 RBFOX1 PCDH19 CNTN6 CDH17 AC104131.1 ABCA4 AC004980.7 TECRL HSPD1P18 CDC50CP IFT38 ANO2 CDC27P3 NF2
NECTIN4-AS1 NOC2L RP11-206F17.2 RP11-305O4.2 BCL7C PHF21A NXPE1 ASCC1 RP5-994D16.11 HLA-L DSPP PIK3R4 TTC34 HSPA8P16 MTCO1P8 HIF3A PTPRJ MARCHF9 SLC35F4 TMEM213 SNAPC5 TAF12 CENPV WDPCP ZNF394
GLCE CALB1 SPATA25 TSPAN12 OLIG2 TFPI ZC3H7B RP11-680H20.1 TEX13C RHEX PGM5P2 RP11-777B9.4 SIGLEC20P COL25A1 PCBP3 GADL1 IFT88 TTC1 STRC PEX26 SNRPD1 RP11-294O2.1 DUXAP7 AC104304.4 ABCC10
PKDCC ALKBH4 ELMO1 KCNA7 ST20 RPSAP5 RP11-256G5.1 RP11-8P13.1 AIM2 COA8 GIGYF2 DYNC2LI1 STK3 CD200R1L TPTE2P2 LRRC45 GTF2IP23 MIGA1 AUNIP AP1M2 AACS POLR1A RYR2 PDSS1P1 PASD1
SIM2 AC008155.1 PATL2 SERPINA3 RP11-227D13.2 PSMG4 RP11-534L20.4 BMS1P15 GAMT SLITRK5 ABCA2 DAPK2 RMND5B RP11-347J14.4 RPS15AP38 SLC2A11 RP11-307L3.2 AC078899.1 PYHIN1 MTURN RPH3A TNFRSF9 HLX RPL7P20 CPXM2
GNA14 NRBF2P3 MTND5P26 IGHVII-30-43 CACNA1A GRIK2 RP11-507M3.1 SUMO2P19 TTC41P PCDHA4 GALNTL6 CTC-281F24.3 ADH4 SUPT20H ADAM20P1 SEMA5A AL596220.1 RP5-1198O20.5 CEP43 MIS12 TPD52L1 GPR157 SETD1A CCDC157 HYDIN2
TRIM16L EEF1A1P1 EFR3B AP4S1 FGF13 NPAP1 KLHL9 PDILT PLPPR4 RP11-142C4.5 RP11-1072C15.1 POLM FOXD4L5 ZNF557 C22orf46P AMD1P4 CXADRP3 ERICH4 ZNF429 DPPA5P4 MAP3K7CL RPS20P22 DUX4 H2BC15 CACNA1E
